Organism: Rattus norvegicus
Source: Rat Genome Database disease ontology annotations
Evidence codes: ISO sequence orthology

Genes annotated directly (1):
- Nfasc (neurofascin): ISO from OMIM; ISO from ClinVar PMID:25741868

Disease: Neurodevelopmental Disorder with Central and Peripheral Motor Dysfunction
Neurodevelopmental disorder with central and peripheral motor dysfunction (NEDCPMD) is an autosomal recessive neurologic disorder with a highly variable phenotype. At the severe end of the spectrum, patients may have hypotonia apparent from birth, necessitating mechanical respiration and tube-feeding, and global developmental delay with absence of reaction to touch and no eye contact. At the mild end of the spectrum, patients may present with infantile-onset progressive ataxia and demyelinating peripheral neuropathy. The disorder is caused by mutation in the NFASC gene, which has several neuronal- and glial-specific transcripts. The variable clinical phenotype may be caused by several factors, including the severity of the mutation, the selective involvement of distinct isoforms by pathogenic variants, and the presence of genetic modifiers. NEDCPMD is caused by homozygous mutation in the NFASC gene on chromosome 1q32. (OMIM)
Identifier: DOID:9003193
Synonyms: NEDCPMD; NFASC-RELATED CONDITION
Parent terms: is a autonomic nervous system disease; is a Neurodevelopmental Disorders
